GO term: negative regulation of T cell migration
Species: Gallus gallus
Database: Gene Ontology annotations
Description: Any process that stops, prevents or reduces the frequency, rate or extent of T cell migration.
Identifier: GO:2000405
Synonyms: negative regulation of T lymphocyte migration; negative regulation of T-cell migration; negative regulation of T-lymphocyte migration
Parent terms: is a negative regulation of lymphocyte migration; is a regulation of T cell migration
Regulates: negatively regulates T cell migration
Aspect: biological process
Evidence codes: IBA biological aspect of ancestor; IEA electronic annotation; ISS sequence or structural similarity

Genes annotated directly (2):
- LRCH1 (leucine rich repeats and calponin homology domain containing 1): involved in, IBA; IEA
- RIPOR2 (RHO family interacting cell polarization regulator 2): involved in, ISS
